# Neural Tube Defects

Organism: Homo sapiens
Source: Enrichr library DisGeNET
Set type: genes associated with a disease
Resource: https://www.disgenet.org

Genes (162):
ABCC1 AFP AHR ALDH1L1 ALX1 ANXA11 ANXA5 ATRX BCHE BHMT BMP1 BMP4 BMS1 C5 C5AR1 CASP8 CBS CCL2 CD320 CD6 CECR2 CELSR1 CGA CGB3 CGB5
CGB8 COMT CRPPA CSF2 CUBN CYP1A2 CYP1B1 DACT1 DLL4 DVL2 EED EMG1 F2RL2 FASN FKBP8 FOLH1 FOLR1 FOLR2 FOXN1 FOXO3 FTO FUZ FZD3 FZD6 GCH1
GCLC GHRL GLDC GLI3 GPC5 GRHL2 GRHL3 HLA-A HLA-B HOXB7 HTC2 ID1 IFNG IGF2 IL10 INS ITGA3 ITPK1 KCNQ1OT1 KDM2B KIF22 KRT1 LEP LGALS1 LMNB1
LOC102724560 LRP6 LST1 MALL MAP3K5 MAPK8 MARCKS MARCKSL1 MIR197 MIR206 MIR30B MLH1 MMUT MRC1 MSH2 MTHFD1 MTHFD1L MTHFR MTR MTRR NAT2 NCAM1 NKX2-8 NOG NPY1R
PARD3 PAX1 PAX3 PCMT1 PDGFRA PEMT PGPEP1 PPIG PRCP PRICKLE1 PRSS8 PRX PTCH1 PTK7 PYY RAB11FIP3 RAB23 RFC1 RMRP RN7SL263P RRM1 RXYLT1 S100B SCRIB SEC24B
SHH SHMT1 SHROOM3 SKI SLC19A1 SLC19A2 SNAI2 SPINT2 TAGLN2 TBXT TCF7L2 TCN1 TCN2 TERC TGIF1 TP53 TRADD TRAF4 TRDMT1 TRIP6 TRPM6 TUBA3C TUBA3D TUBA4A TULP3
TXN UCP2 UGCG VANGL1 VANGL2 VCL WDR20 WLS XPC ZIC2 ZIC3 ZIC5
